# serotonin catabolic process

Organism: Bos taurus
Source: Gene Ontology annotations
Aspect: biological process
Evidence codes: IEA electronic annotation

The chemical reactions and pathways resulting in the breakdown of serotonin (5-hydroxytryptamine), a monoamine neurotransmitter occurring in the peripheral and central nervous systems, also having hormonal properties.

Genes annotated directly (1):
- ALDH9A1 (aldehyde dehydrogenase 9 family member A1): involved in, IEA

Identifier: GO:0042429
Synonyms: serotonin breakdown; serotonin catabolism; serotonin degradation
Parent terms: is a phenol-containing compound catabolic process; is a serotonin metabolic process; is a indole-containing compound catabolic process; is a primary amino compound catabolic process
